Organism: Homo sapiens
Source: miEAA, miRTarBase mature

microRNAs (11):
hsa-miR-105-5p, hsa-miR-15a-5p, hsa-miR-16-5p, hsa-miR-224-5p, hsa-miR-2681-5p, hsa-miR-372-5p, hsa-miR-380-3p, hsa-miR-4775, hsa-miR-590-3p, hsa-miR-7853-5p, hsa-miR-888-5p

microRNA set: RAB9B
